GO term: mitochondrial electron transport, cytochrome c to oxygen
Species: Saccharomyces cerevisiae S288C
Database: Gene Ontology annotations
Description: The transfer of electrons from cytochrome c to oxygen that occurs during oxidative phosphorylation, mediated by the multisubunit enzyme known as complex IV.
Identifier: GO:0006123
Parent terms: is a aerobic electron transport chain; part of mitochondrial ATP synthesis coupled electron transport
Aspect: biological process
Evidence codes: IBA biological aspect of ancestor; IDA direct assay; IEA electronic annotation

Genes annotated directly (15):
- COX1 (cytochrome c oxidase subunit 1): involved in, IDA PMID:1331058; IDA PMID:7851399
- COX12 (cytochrome c oxidase subunit VIb): involved in, IDA PMID:7851399
- COX13 (cytochrome c oxidase subunit VIa): involved in, IBA
- COX2 (cytochrome c oxidase subunit 2): involved in, IDA PMID:1331058
- COX3 (cytochrome c oxidase subunit 3): involved in, IDA PMID:1331058; IDA PMID:7851399; IBA
- COX4 (cytochrome c oxidase subunit IV): involved in, IDA PMID:1331058; IEA; IBA
- COX5A (cytochrome c oxidase subunit Va): involved in, IDA PMID:1331058; IEA; IBA
- COX5B (cytochrome c oxidase subunit Vb): involved in, IDA PMID:1331058; IEA; IBA
- COX6 (cytochrome c oxidase subunit VI): involved in, IDA PMID:1331058; IEA; IBA
- COX7 (cytochrome c oxidase subunit VII): involved in, IDA PMID:1331058; IDA PMID:7851399; IEA
- COX8 (cytochrome c oxidase subunit VIII): involved in, IDA PMID:1331058; IEA; IBA
- COX9 (cytochrome c oxidase subunit VIIa): involved in, IDA PMID:1331058; IEA; IBA
- CYC1 (cytochrome c isoform 1): involved in, IDA PMID:7851399; IBA; IEA
- CYC7 (cytochrome c isoform 2): involved in, IDA PMID:7814361; IBA; IEA
- MTC3 (Mtc3p): involved in, IEA; IBA

Complexes and other annotated entities (2):
- Mitochondrial respiratory chain complex IV, COX5A variant: involved in, IDA PMID:7851399
- Mitochondrial respiratory chain complex IV, COX5B variant: involved in, IDA PMID:7851399
